Organism: Caenorhabditis elegans
Source: Alliance of Genome Resources disease annotations
Evidence codes: IEA electronic annotation

Associated genes (19):
- lsd-1 (Lysine-specific histone demethylase): implicated via orthology, IEA based on KDM1A (Hsa)
- cam-1 (Tyrosine-protein kinase receptor cam-1): implicated via orthology, IEA based on ROR2 (Hsa)
- cap-2 (F-actin-capping protein subunit beta): implicated via orthology, IEA based on capzb (Dre)
- col-121 (Nematode cuticle collagen N-terminal domain-containing protein): implicated via orthology, IEA based on COL11A2 (Hsa)
- sma-6 (Serine/threonine-protein kinase receptor sma-6): implicated via orthology, IEA based on ACVR1 (Hsa)
- sdn-1 (Syndecan;putative syndecan): implicated via orthology, IEA based on SDC2 (Hsa)
- tbx-33 (Putative T-box protein 33): implicated via orthology, IEA based on TBX22 (Hsa)
- vab-15 (Homeobox protein vab-15): implicated via orthology, IEA based on MSX1 (Hsa)
- K07E3.4 (formate--tetrahydrofolate ligase): implicated via orthology, IEA based on MTHFD1 (Hsa)
- tbx-43 (T-box domain-containing protein): implicated via orthology, IEA based on TBX22 (Hsa)
- sea-1 (T-box transcription factor 18): implicated via orthology, IEA based on TBX22 (Hsa)
- daf-4 (Cell surface receptor daf-4;Serine/threonine-protein kinase receptor;receptor protein serine/threonine kinase): implicated via orthology, IEA based on Tgfbr2 (Mmu)
- cdc-42 (Cell division control protein 42 homolog): implicated via orthology, IEA based on Cdc42 (Mmu)
- ufd-1 (Ubiquitin fusion degradation protein 1 homolog): implicated via orthology, IEA based on UFD1 (Sce)
- prmt-1 (Protein arginine N-methyltransferase 1): implicated via orthology, IEA based on Prmt1 (Mmu)
- unc-62 (Homeobox protein unc-62): implicated via orthology, IEA based on MEIS2 (Hsa)
- fln-1 (Calponin-homology (CH) domain-containing protein;FiLamiN (actin binding protein) homolog): implicated via orthology, IEA based on FLNB (Hsa)
- spr-5 (Lysine-specific histone demethylase 1): implicated via orthology, IEA based on KDM1A (Hsa)
- ceh-33 (Homeobox protein ceh-33): implicated via orthology, IEA based on Six2 (Mmu)

Further genes annotated to more specific terms (18):
pezo-1, Y92H12A.2, fkh-6, madd-2, dve-1, tbx-9, tbb-1, ceh-53, ben-1, dsc-1, grh-1, tbb-4, ebp-2, ebp-3, jac-1, spv-1, ebp-1, yap-1

Disease: cleft palate
An orofacial cleft characterized by a fissure of the soft and/or hard palate, due to faulty fusion of the two plates of the skull that form the hard palate.
Identifier: DOID:674
Synonyms: cleft palates; CP; CPI; palatoschisis; uranostaphyloschisis
Parent terms: is a orofacial cleft; is a Jaw Abnormalities; is a Mouth Abnormalities
Child terms with annotated genes: Bamforth-Lazarus syndrome (1); Van der Woude syndrome (1); X-linked cleft palate with or without ankyloglossia (4); EEC syndrome (1); periventricular nodular heterotopia 7 (1); blepharocheilodontic syndrome (1); Opitz GBBB syndrome (1); frontonasal dysplasia 3 (2); isolated cleft palate (1); cleft soft palate (1); uveal coloboma-cleft lip and palate-intellectual disability (1); distal arthrogryposis type 3 (1); cleft palate, cardiac defects, and intellectual disability (1); multiple benign circumferential skin creases on limbs (6); Larsen syndrome (1)
